blood
Homo sapiens, Enrichr library Tissue Protein Expression from ProteomicsDB

Set type: proteins with high abundance in a cell line or tissue by mass spectrometry
Resource: https://www.proteomicsdb.org/

Genes (301):
ZFP57, ZFY, EGFL8, SLC45A2, PEX7, ZNF295-AS1, TMPRSS11F, ZNF573, OR6A2, TSGA13, GFI1B, KRT37, RNF24, ANKRD55, OR14J1, FZD9, ZNRF4, OR8K3, TMEM268, MOK, BCKDHA, ST13P4, GJB5, HOXD4, POU3F2,
RNF145, SLC38A8, TTC32, KCNJ15, GFI1, AMIGO1, EMX1, PAGE5, CXorf49, DCAF4L2, PER3, MYNN, SERTAD4, C1orf220, C2CD4B, SAXO4, ETV5, ZNF124, RTL8B, PCSK4, TFPI2, HDX, FOXQ1, SLC25A34, IL1RAPL2,
SEMA4F, DORIP1, PIERCE1, PGAP2, THAP2, TRIM31, ANGEL1, GDNF, OR51G2, CCDC24, ASB8, LCE3D, CHRNA9, RLN3, NRARP, OR52A5, AZIN1, RORB, CNBD1, PADI6, HRCT1, PRELID2, ZNF107, KLHL13, ZNF468,
MAGEB1, CACNG7, EFNA4, TWIST1, PDE11A, NEBL, BATF2, CCNJ, MFRP, GABRG3, BSX, ZSCAN5C, IFNA2, CKLF, EID3, TRIM54, ZSCAN4, TSPO, ZNF77, ZNF839, GABRR3, C8orf17, CITED4, ZFP2, DTX4,
OR52R1, SLC36A4, WDR53, OR4K15, SOX10, DNAJB3P, TMEM158, S100A5, PITX3, KRCC1, CIRBP-AS1, PNPLA3, SP9, OR52E4, ARL4D, SFTA3, GPR174, CCDC107, ANKRD37, TMEM229B, IRX1, ITPRIPL1, OR6T1, PCDHGA2, ZNF500,
ZFX, GPR55, ZNF347, HENMT1, TMEM51-AS2, GPR137B, HSPB9, FEV, HAND2, PGBD4, KLF1, GADD45B, SNAP91, SLC17A9, DYNLT2B, PRAME, GRINA, NHLRC1, MINDY4B, ZBTB45, ZMYND10, ST6GALNAC4, DGCR6L, HRH3, TLR4,
TMEM240, FOXI1, SMOX, FAM90A2P, KIRREL3, TBX6, TMEM183BP, CD1D, FAM222A, KRTAP19-5, POTED, ZNF793, ZNF25, ZNF20, TGFA, TCTN1, SLC18A1, TMEM184A, HEMK1, DYTN, HBEGF, LINC00472, EVI2A, ARHGEF38, FAM182A,
PEX39, CACNA1D, NKAIN1, LINC02875, KCNMB4, ISL1, ZNF805, ZNF550, MEI4, TAAR2, DUSP18, CXXC4, OPRD1, OR2B2, MYB, OLIG3, LINC03122, BTG1, TRIB3, WSB2, NEURL2, CYP2A13, NEMP2, PP2D1, RBFOX3,
LRFN3, MFNG, IFNB1, KLRC3, OR5AC2, SLC22A20P, HLA-H, PDCD1, HEY1, B3GALNT2, HRH2, JPH4, CHRNB4, ZNF264, POFUT3, VOPP1, CDH24, DPY19L2P1, MAFIP, GFRAL, KRTAP13-2, PPP3R2, GJB7, GBA1, UBE2W,
KDM4D, CNTF, ZNF620, SLC49A3, HMX2, TMEM185B, ZNF695, GMNC, GABARAPL3, TMEM200B, OR4S2, RGPD5, UQCRFS1P1, ZNF699, ZFAND2A, ZNF524, IGFL2, OR5H2, ANKRD23, NACA4P, IL17A, ZDHHC4, LRRC34, NECAB3, TNFAIP1,
SIX6, ARMS2, FAM194C, KRT83, SCN1B, PIP5K1B, SPNS3, RIC3, CALR3, CIB2, RNF26, PRKAG3, MIDN, ADAM21, ASB1, SLC16A13, FBXO48, MYOD1, MRPL36, ABHD1, KRT26, PLPP7, ZNF266, GPR119, ZNF582,
PCDHB13, CASTOR3P, PSTK, RGPD8, TAS2R8, SLC39A13, DLL3, OR10S1, CYP11B1, GHSR, MSANTD1, ST8SIA2, HOXA10, POU4F2, OR13C8, PNPLA5, ANKRD26P1, ZNF14, XRCC3, LYG2, C11orf65, ZNF630, SPANXN4, RBFOX1, PRR3,
SLC35G1
